# bile acid biosynthetic process (GO:0006699)

Organism: Mus musculus
Source: miEAA, GO Annotations indirect mature

microRNAs (16):
- mmu-miR-1199-5p
- mmu-miR-501-5p
- mmu-miR-5112
- mmu-miR-142a-3p
- mmu-miR-582-3p
- mmu-miR-24-3p
- mmu-miR-362-5p
- mmu-miR-544-3p
- mmu-miR-3961
- mmu-miR-1195
- mmu-miR-17-5p
- mmu-miR-139-5p
- mmu-miR-345-3p
- mmu-miR-1954
- mmu-miR-3471
- mmu-miR-3089-5p
